Organism: Homo sapiens
Source: GenCC gene-disease validity submissions

Genes (1):
- LMAN2L (lectin, mannose binding 2 like): limited (autosomal dominant, Labcorp Genetics (formerly Invitae)) PMID:31020005; moderate (autosomal dominant, PanelApp Australia) PMID:26566883 PMID:31020005

Disease: intellectual developmental disorder, autosomal dominant 69
Identifier: MONDO:0029465
